Organism: Homo sapiens
Source: Harmonizome dataset DepMap CRISPR Gene Dependency
Set type: cell line
Association: gene-cell line associations by sensitivity of cell line to gene knockdown
Measurement: relative cell proliferation

Genes (606):
SDHAF4 ZNF71 USP28 NUDT2 BATF3 FOXR2 UBE2J1 CCDC134 UBXN7 SAP30 SIK3 PPIG NTM ZNF625 INO80D ERCC6 NFKB1 XBP1 RBM12B IKZF3 GADD45B RELB CCM2 PHF6 RBM41
MPZL3 TMEM87A PRDM1 TMEM131 SLC6A3 OR6C70 ASCC2 ULK1 ZNF384 RRP8 ZNF77 SLC35G6 EDEM2 ERCC8 KRIT1 UPK2 TMEM98 DMXL1 PRKD3 M6PR ERCC5 TSC22D3 C1GALT1 IKBKB HERPUD1
HES2 TMEM185A BAMBI ATP8A2 DOCK9 IRF2 BCL2 RHEBL1 RPS6KA3 TLE4 DAB2IP UBQLN3 KBTBD2 MACIR SMG9 CHUK HDGF NFKBIB GLB1L3 ALG9 HDAC2 TBC1D22B EPSTI1 HINT1 PHIP
SMAD7 CIITA MAPKAPK2 ARID3B OR51G2 POU2AF1 ZNF3 MAP2K6 GJD4 UVSSA PRKAA1 GRIK4 HDAC1 NMRK2 ALG12 TEX12 UNC13C OR51T1 MFRP OLFM4 TASP1 ZNF490 TEF ZNF695 CNTN2
STX1B ALG3 CLK3 BPIFB4 ZIK1 MUC16 NBPF3 MAFG PAN2 LRP10 KCTD21 USP6 ATP2C1 CRTAC1 CELF1 OC90 SELL COX6A2 ZKSCAN2 ZNF333 SLC35G5 PPM1M CHRNA9 SPDYE4 AZIN1
RCAN1 FAM91A1 MED13L ERN1 OR13C4 PLEKHM3 ARHGAP45 OR8B12 GPR137 CHRM3 ADD1 SLAMF9 KRT35 KRTAP13-1 CYB5R2 IRF4 PGPEP1 SCGB1A1 NETO2 ROCK1 OR13C8 STMN1 DUSP22 ASCC1 CPD
TCF3 BCL3 KCNQ5 SLC26A9 SESN3 SPARC YWHAB ZBTB21 FGD5 TMEM127 CDV3 ENTPD2 LYPLA2 ZNF142 CACNA1A CREB1 MAGEA1 SUCLG2 NRAS ACP3 LZTS1 C16orf46 FOXG1 NXN GALNT18
IMPG1 MTMR14 MAPKAPK5 ZNF679 SELENOK FEM1B ABHD16A KLHL38 ZNF177 HGH1 TINAGL1 TNFRSF11A TMPRSS13 C16orf54 FAF1 SOCS6 TRIB1 MSI2 TXNDC17 CRAMP1 CDH13 KPNA7 KHDC1L HRH2 G6PD
ZNF438 ABI2 PRR30 MAP3K6 LUZP1 TAOK1 TMEM51 IRX4 CD82 CEBPG ZNF134 ATP6V0A4 IL27 COL15A1 UROS USHBP1 PRAMEF11 PRSS50 C19orf44 GBP2 ZNF843 FARP1 MEIS3 SIGLEC1 SLC5A1
GRIA1 LEMD3 C16orf86 OR5H2 TTC14 ZBTB1 ZNF449 STPG4 ZNF284 GPR18 OR2B11 NCF4 AUP1 SLC13A5 ANXA9 ELOA GOLGA1 DEUP1 SUPT7L LHFPL2 ZMYND15 FAM120A RCBTB2 R3HDM4 HELT
DEDD GPIHBP1 ATP6V0E1 ZNF222 DCXR PPP1R21 SIRT1 MAPK6 NLRP13 IDE DPP9 DENND2A XCR1 PRB2 PTP4A3 TAGLN WDFY3 AIF1 TTC7A SCAF8 SP1 TRIM69 C10orf90 CPB2 ATN1
GON7 TBC1D23 ZNF234 ZNF573 HES7 EDARADD CCL17 SND1 FADS6 UGT2A3 PRAMEF20 PTAFR SACK1A RANBP6 PGP LITAF ZNF740 CDKL3 C1QTNF6 KIAA1614 GTF2H5 SUPT20H NEU2 CMPK2 AP3S1
SPACA7 FAM110D CATSPER3 GPATCH8 OSBPL6 VN1R4 CNBP TP53BP1 UFSP2 LYST LIPT1 TMEM59L TM4SF19 TPK1 OR10A4 TSPYL1 C1QTNF1 ATXN2 IKZF1 STRADA UBE4B SLTM PCK1 WDR59 SGPL1
SLC22A17 PSG6 GIP FOLR1 SUCLA2 GLS CDK2AP1 ITPK1 KCTD19 ACTA1 DPEP2 PIM2 DGKH AK2 CDK13 DNHD1 CRYAB MEF2C NEK6 FURIN FOXL1 OR2W3 DSPP GP9 TREM1
EDEM1 SPRYD3 GZMH SLC35G3 FCAMR PAFAH1B2 TGM3 MFSD6L SMAP1 SLFN5 IKBKG NENF GPC2 EIF4H NCOA5 PDCD10 RIT2 SERPINA9 TBCCD1 ATXN7L3 COL14A1 SERPINA5 MAGEA4 SUCLG1 EEF2K
KRTAP10-11 ZNF322 CEP43 OR5AN1 STK10 UBE2G2 CRADD ZNF546 FIBIN SCFD2 METTL25B SLC6A1 RFTN2 OR7C1 COP1 NID1 TNFRSF10B SUOX CHST1 SLC6A2 RPRD2 OR4K15 RAF1 FARP2 CHD3
ANKRD62 FTL ARID1A HGD REC114 TPM4 DIXDC1 FDX1 LRRC37B NT5C1A PDE4C DET1 MYT1L PPP2R2C IFNA17 IPCEF1 MASP2 PCIF1 MYB SLC25A18 SMS UGT3A2 TCL1A SPMIP3 OR13G1
ATP1B3 STK40 SVEP1 AKAP19 DCTPP1 OR51E2 BMF SYNJ1 FUS SNX29 GCSH HGFAC BTRC GAA MMP7 STRBP SHOC2 OR2T2 SUMO1 UBE2Q1 ANKS4B VMA21 EDC4 CAMK1G SLC41A1
ATXN2L TRIM60 NFKBIE C1orf226 GOLGB1 NT5C3A MYOD1 IGSF9 KRT78 C1QTNF5 DPPA2 CDK5 LINS1 TUBA4A COLEC11 KPTN AMOTL2 STK36 BAG4 EIF4G3 MAML1 ZNF629 LAPTM5 HPS1 JUNB
IMPA2 SELENOW PHF24 CHRNA5 MBNL1 MED15 EIF4EBP1 AMHR2 EPHB2 VPS8 RSF1 OR8A1 SLX9 MORF4L1 ATP6V1C2 DERL2 PABIR2 INAFM1 GIPC3 KSR2 ATG7 PRKAR1A TAS2R19 MANF CHD8
PAXIP1 GASK1A LTA WWC2 FBLIM1 USP19 CHD7 CTBP2 KLHDC3 TSPAN5 PRR14 ELL2 RASSF5 DPM2 CYP2F1 UNC13A LATS1 TREX1 NMNAT1 LIPH TFAP4 ABCC3 PATZ1 C8orf33 SMIM15
GLT8D1 CPOX OAF AP1S3 ZRANB1 IRS2 USF2 TBCEL DNAAF11 UCK1 MUCL1 RER1 HELZ C18orf63 GDPD4 CYP4F2 HTR3B RNASEL MYL2 DRC1 MAP3K4 CLEC4G SEC31B SLC25A5 SPTY2D1
FGF1 RAP1GAP2 AADACL4 GBP5 HPD DUSP18 ZNF583 BRD7 KRT76 TSNAXIP1 SPAG6 JHY MPZL1 VLDLR ATF6B C1QTNF9B CD52 PLPPR2 SH3BGR UBE2G1 RNF212 CEP55 ADCK5 ADCY3 B2M
MAPKAP1 OR7D4 INSRR CSNK1G2 TRIM49D1 SHLD2 OR52E2 DRAP1 TMEM230 ST3GAL2 PANX1 FXYD2 INSYN1 PDE2A USP32 DENND1C SEPTIN14 MTAP PTP4A1 CASZ1 AKR7A2 GAPVD1 SCNN1B EPC1 OR9A2
CLK2 RNF115 TENM4 DRG1 PLXNA4 CLIC6

Set: KMS27
cell line derived from haematopoietic_and_lymphoid_tissue (Cancer Cell Line Encyclopedia)
Link: https://depmap.org/portal/cell_line/ACH-000576
